Gene-disease associations from all sources, text mining included, DisGeNET
Organism: Homo sapiens
Each line gives the genes, then the name.

ALDH1A1, BMI1, TP53, ABCG2, PDPN -> Erythroplakia of mouth
TP53, EGFR, FHIT, OSTF1 -> Erythroplasia
EPO -> Erythropoietin-resistant anemia
PER2 -> Escherichia bacteraemia
TLR4 -> Escherichia coli septicemia
PAK1 -> Esodeviation
ERBB2 -> Esophageal Adenosquamous Carcinoma
EGFR, SFRP2, TP53 -> Esophageal Basaloid Carcinoma
TSEN34, TSEN2, MEGF10, TSEN54 -> Esophageal Dysphagia
CRP, TEF, NKX2-1, TTF1, COPD -> Esophageal Fistula
ATN1 -> Esophageal Gastrointestinal Stromal Tumor
HSPB3, IGF2BP3 -> Esophageal High Grade Intraepithelial Neoplasia
MDM2 -> Esophageal Liposarcoma
KIT -> Esophageal Melanoma
CHGA, KIT, PDGFRA, SYP -> Esophageal Neuroendocrine Carcinoma
SST, SERPINA1, TNF, VEGFA -> Esophageal and Gastric Varices
SHH -> Esophageal atresia with tracheoesophageal fistula (disorder)
INTU -> Esophageal diverticulum
CYP2C19 -> Esophageal erosions
ATOH1, CDX2, HES1, MUC2 -> Esophageal intestinal metaplasia
TBX1, KIDINS220 -> Esophoria
TBX1, FANCE, ELOVL6 -> Esotropia with accommodative compensation
ERVK-2, ERVK-12, ERVK-22, ERVK-11 -> Essential cryoglobulinemia
BCL2, IFNA2 -> Essential mixed cryoglobulinemia
FANCA -> Estren-Dameshek Variant of Fanconi Anemia
FANCA -> Estren-Dameshek Variant of Fanconi Pancytopenia
HRG -> Estrogen Receptor Measurement
FGFR2 -> Estrogen Receptor Status - Clinical Trial Eligibility Criteria
PARP1, COL11A2, TGFA, BCL2L11 -> Estrogen receptor positive tumor
SLC11A1 -> Ethiopian cutaneous leishmaniasis
EGFR, PIK3CA -> Ethmoid Sinus Adenocarcinoma
SLC5A2 -> Euglycaemic diabetic ketoacidosis
GNRH1 -> Eunuchoidism, familial hypogonadotropic
TYROBP -> Euphoric mood
TWIST1, WDHD1, CENPJ -> Eustachian tube disorder
PREP -> Euthymic mood
GHRH -> Euthyroid Condition
CDH23 -> Euthyroid hyperthyroxinemia
DICER1, PLCB1, PROK2, PROK1 -> Euthyroid multinodular goiter
ERG, FUS, IL22, IL21 -> Ewing's sarcoma recurrent
